Anchoring of the basal body to the plasma membrane
Homo sapiens, Harmonizome dataset Reactome Pathways

Link: http://www.reactome.org/PathwayBrowser/#/R-HSA-5620912
Set type: pathway
Association: protein-pathway associations from curated pathways
Measurement: association by literature curation

Genes (89):
ACTR1A AKAP9 ALMS1 B9D1 B9D2 C2CD3 CC2D2A CCP110 CDK1 CDK5RAP2 CEP131 CEP135 CEP152 CEP162 CEP164 CEP192 CEP250 CEP290 CEP41 CEP43 CEP57 CEP63 CEP70 CEP72 CEP76
CEP78 CEP83 CEP89 CEP97 CETN2 CKAP5 CLASP1 CNTRL CPAP CSNK1D CSNK1E DCTN1 DCTN2 DCTN3 DYNC1H1 DYNC1I2 DYNLL1 FBF1 HAUS2 HSP90AA1 IQCB1 KIF24 MAPRE1 MARK4 MKS1
NDE1 NEDD1 NEK2 NINL NPHP1 NPHP4 ODF2 OFD1 PAFAH1B1 PCM1 PCNT PLK1 PLK4 PPP2R1A PRKACA PRKAR2B RAB11A RAB3IP RAB8A RPGRIP1L SCLT1 SDCCAG8 SEPTIN2 SFI1 SSNA1
TCTN1 TCTN2 TCTN3 TMEM216 TMEM67 TTBK2 TUBA1A TUBA4A TUBB TUBB4A TUBB4B TUBG1 YWHAE YWHAG
